Organism: Mus musculus
Source: miEAA, NPInter mature

microRNAs (10):
- mmu-miR-214-3p
- mmu-miR-342-3p
- mmu-miR-654-3p
- mmu-miR-670-3p
- mmu-miR-673-3p
- mmu-miR-674-3p
- mmu-miR-6901-5p
- mmu-miR-703
- mmu-miR-761
- mmu-miR-883b-3p

microRNA set: Ammecr1l
